Organism: Homo sapiens
Source: GenCC gene-disease validity submissions

Genes (1):
- USB1 (U6 snRNA biogenesis phosphodiesterase 1): strong (autosomal recessive, Labcorp Genetics (formerly Invitae)) PMID:20004881 PMID:20817924; supportive (autosomal recessive, Orphanet) PMID:20004881 PMID:20503306; definitive (autosomal recessive, G2P) PMID:23190533 PMID:23393019; strong (autosomal recessive, PanelApp Australia) PMID:20004881 PMID:20503306

Disease: poikiloderma with neutropenia
Identifier: MONDO:0011405
